Gene list: abnormal maxillary prominence morphology
Species: Mus musculus (genes given as human orthologs)
Database: Harmonizome dataset MPO Gene-Phenotype Associations
Description: any structural anomaly of the paired dorsal prominences formed by bifurcation of the first pharyngeal arches in the embryo that unite with the ipsilateral medial nasal process to form the upper jaw (Mammalian Phenotype Ontology, MP_0010940)
Link: http://www.informatics.jax.org/searches/Phat.cgi?id=MP:0010940
Set type: phenotype
Association: gene-phenotype associations from phenotyping studies of knockout mice
Measurement: association by various assays depending on phenotype

Genes (8):
- ALDH1A2 (aldehyde dehydrogenase 1 family member A2)
- CTNNB1 (catenin beta 1)
- HHAT (hedgehog acyltransferase)
- MTHFD1L (methylenetetrahydrofolate dehydrogenase (NADP+ dependent) 1 like)
- OTX2 (orthodenticle homeobox 2)
- RDH10 (retinol dehydrogenase 10)
- RSPO2 (R-spondin 2)
- TCOF1 (treacle ribosome biogenesis factor 1)
